Organism: Homo sapiens
Source: Enrichr library Rare Diseases AutoRIF ARCHS4 Predictions
Set type: genes associated with a disease
Resource: https://amp.pharm.mssm.edu/geneshot/

Genes (200):
ABCA7, ABTB1, ADAM8, ADCY7, ADGRE2, ADGRE5, AKNA, ALOX5, ANXA11, AOAH, AP5B1, APBB1IP, APOBR, ARAP1, ARHGAP25, ARHGAP27, ARHGAP30, ARHGAP4, ARHGAP45, ARHGAP9, ARHGEF1, ARRB2, ATP2A3, BCL3, CCDC88B,
CD4, CD53, CDC42SE1, CFP, CORO1A, CORO7, CRTC2, CSF2RB, CSK, CTDSP1, CYBA, CYBC1, CYTH1, CYTH4, DEF6, DENND1C, DENND4B, DNM2, DOCK2, DOCK8, DOK3, EFHD2, EHBP1L1, EHD1, ELF4,
ELL, EML3, FBRS, FERMT3, FGD3, FGR, FMNL1, GAK, GBP2, GMIP, GNAI2, GPSM3, GRK2, GRK6, HCK, HCLS1, HELZ2, HLA-A, HLA-B, HLA-C, HLA-E, ICAM3, IKZF1, IL10RA, IL16,
IL17RA, IL4R, IL6R, IRF1, IRF9, ITGAL, ITGAX, JAK3, KDM2A, KHNYN, KLF13, LAPTM5, LCP1, LCP2, LGALS9, LILRA6, LILRB2, LILRB3, LITAF, LRCH4, LRRC25, LSP1, LYN, MAN2B1, MGAT1,
MLLT6, MOB3A, MX2, MYO1F, MYO1G, MYO9B, NADK, NBEAL2, NCF1, NCF1B, NCF1C, NCF2, NCF4, NCKAP1L, NFAM1, NFKB1, NFKB2, NINJ1, NLRC5, NOD2, OGFR, OSCAR, PARP10, PARVG, PIK3CD,
PIK3R5, PILRA, PLCB2, PLEKHO2, PPM1M, PPP1R18, PPP6R1, PRKCD, PSD4, PSTPIP1, PTK2B, PTPN6, PTPRC, RAC2, RAPGEF1, RASAL3, RASGRP2, RASSF5, RELB, RGS14, RHOG, RIN3, RNF166, RNF19B, RPS6KA1,
RUNX3, SASH3, SBNO2, SECTM1, SELPLG, SH3BP1, SHKBP1, SIGLEC9, SIPA1, SLC12A9, SMAP2, SPI1, STAT5A, STAT5B, STAT6, STK40, STX11, STXBP2, SUN2, TAP1, TBC1D10C, TCIRG1, TEP1, TFEB, TGFB1,
THEMIS2, TLR2, TLR8, TMC6, TMC8, TMEM127, TNFAIP2, TNFRSF14, TNFRSF1B, TNIP1, TRAF1, TRAPPC10, TRAPPC14, TRIM25, TYK2, TYMP, UNC13D, UNC93B1, VASP, VAV1, VSIR, WAS, WIPF1, XPO6, ZDHHC18

Gene list: Epidermodysplasia verruciformis
